# HOXC9 (homeobox C9)

Organism: Homo sapiens
Source: ChEA3 tissue library, innate immunity
Content: genes co-expressed with the factor in samples of this tissue

Co-expressed genes (300):
HOXC8, FRMD6, PAPPA, HOXB9, GATA6, HOXD10, TEK, NNMT, PITX2, FOXC2, TAGLN, PHLDB2, HOXD8, NID2, PEAR1, HOXD9, HOXC6, TRABD2B, HAND1, DSP, HOXD11, CCDC80, HMGN1P34, KRT34, ACTA2,
KRT8, GPR87, KRT18, MYOZ2, MYOCD, NKX2-5, HAPLN1, TYRP1, TFPI2, BNC1, RP11-28O3.1, OR7G15P, DSC3, AF003529.2, PRSS23, HMGA2, OR4A7P, NPPB, AMOTL2, ARSI, GDF2, GATA4, IGFBP7, GKN1, NPNT,
HOXD13, HSPB8, REXO1L4P, MAGEA9, RP11-432M8.3, VN1R28P, DEFB119, CTHRC1, CCN1, CHSY3, KRTAP10-5, LMCD1, MSRB3, LMO7, GDF6, XXBAC-BPG16N22.5, PCMTD1P1, KNOP1P5, VEGFC, SULF1, ITGA1, OR5BD1P, FOXL1, JPH2, BDKRB1,
TSPAN8, EGFLAM, PXDN, ADGRL4, DLC1, MORF4L1P7, KRT7, CPZ, CTC-830E23.1, KDELR3, AC004231.7, CLCA3P, KRT19, LUM, LRRN4, BMP2, VN1R32P, TBX3, SLC22A3, FGF7, RP11-298E10.1, MYL7, SOX17, OR6Y1, ADAMTS1,
SYDE1, ACTG2, FAM204CP, CPA4, MFGE8, FTLP18, PRR23A, LOX, CCN4, HOXA10-HOXA9, GPC6, SLCO2A1, OR4Q3, TMEM200A, ANKRD36B, POSTN, FBN1, PRSS35, HOXC10, FNDC1, CNN1, CDH11, MEDAG, AADAC, MTND3P16,
KDR, ARSJ, MAGEA2, EFEMP1, FOXF1, CCN2, ACTC1, EXT1, NTF3, ITGA11, TBX2, SERPINE1, IGKV2-23, ADAMTS12, TNN, KISS1, GPX8, ATP8A2P2, OR11H5P, MFAP5, FBLIM1, MTND5P40, USP53, ITGA2, HOXC5,
FDCSP, SERPINH1, CIMAP2, IGHVII-26-2, MYRF, RP1-32I10.11, ADAMTS19, RP5-998G20.1, IGFBP4, EVA1A, WNT2, CREB3L1, DKK1, AC073465.2, ANKRD1, NRK, CFH, USP24P1, NPR3, ROR2, TPBG, FSTL3, MAGEA2B, THSD1, RP11-536C10.3,
FKBP10, ADGRA2, COL18A1, HOXA11, GLYCAM1, FAM177A1, FSHR, COLEC10, CXCL11, CT47A12, LMOD1, FLG, OSR2, FAP, PADI3, PARVA, CXCL10, UHRF2P1, OSMR, TRIM64C, TMPRSS11CP, HOXC11, IGF2, TPM1, HOXA3,
IGSF10, EPYC, IL33, TCIM, SOD3, VCX3A, HOXA13, FERMT1, RP11-555K2.2, CCL5, IGHVIII-5-2, HOXA9, OXTR, RP11-554D14.1, HSPG2, RP11-536C10.21, LAMC1, OR14J1, FAM166AP5, MFAP2, OR4A21P, MYCT1, AQP1, PDE5A, MAB21L2,
AJUBA, H3C3, BLID, ANKRD36, SNRPEP8, LCN1, ADGRG6, HOXA10, IL11, IL27, ITGA6, SCGB2A1, HMGN1P9, KRTAP26-1, HOXC4, RP11-401G5.1, ANXA10, HEG1, C19orf12, LRRC32, GBP1P1, SSTR1, GSX1, MYL9, BOD1L2,
P2RX6P, KRTAP10-9, BLACE, FOXA2, LOXL2, IVL, OR7H1P, GRB10, PRKCA, GBP4, KRTAP1-5, BAMBI, LHX2, OR7E33P, FERMT2, RGS5, AC055876.1, GLO1, ETV7, BMI1, RAB27B, ERG, PRR21, GOLGA8R, ADAMTS9,
PXT1, ANGPTL4, IRX3, HAPLN3, BMP4, ARIH1, RSPO3, SH2D4A, SAXO1, CDKN2B, IL6ST, NGF, MS4A15, SSTR2, IGF2BP3, HOXD4, CLCA4, GOLGA8M, MAGEA3, SERPINE2, VTN, ERLIN1, HMGB3P16, SERTM2, NCOA7
